GO term: negative regulation of extracellular matrix constituent secretion
Species: Gallus gallus
Database: Gene Ontology annotations
Description: Any process that decreases the rate, frequency, or extent the controlled release of molecules that form the extracellular matrix, including carbohydrates and glycoproteins by a cell or a group of cells.
Identifier: GO:0003332
Parent terms: is a regulation of extracellular matrix constituent secretion; is a negative regulation of extracellular matrix organization; is a negative regulation of secretion by cell
Regulates: negatively regulates extracellular matrix constituent secretion
Aspect: biological process
Evidence codes: IEA electronic annotation

Genes annotated directly (1):
- NOTCH1 (notch 1): involved in, IEA
